Organism: Homo sapiens
Source: Enrichr library DSigDB
Set type: genes related to a drug: targets, kinase assay hits, perturbation signatures and literature links
Resource: http://tanlab.ucdenver.edu/DSigDB/DSigDBv1.0/

Genes (41):
ACACA AHR AXL BMP2K CACNA1C CASP3 CASP7 CSF1R CSNK1G2 CXCL8 CYP1A1 EIF4EBP1 FADS2 FLT1 FLT3 FLT4 HMGCS1 IL6 KCNH2 KDR KIT MAP3K5 NOS3 PAK5 PDGFRA
PDGFRB PGF PHKG1 PHKG2 PTEN RPS6KA1 RPS6KA3 SCN5A SLK SOX17 STK16 STK17A TSC2 VEGFA VEGFC YES1

Gene list: Sunitinib CTD 00004175
